hsa-miR-2278
Homo sapiens, DIANA-TarBase v9

Targets supported by HITS-CLIP (700):
ABCA3, ABCA5, ABCB10, ABCC10, ABL2, ACADVL, ACTB, ACTN2, ADARB1, ADCY1, ADCY2, ADCYAP1, ADD1, ADGRA1, ADGRB3, AFF1, AGO4, AGPAT1, AGTPBP1, AHCTF1, AKAP6, ANAPC7, ANGPT2, ANK3, ANKHD1,
ANKHD1-EIF4EBP3, ANKRD28, ANKRD36, ANKRD52, ANLN, AP2A1, ARFGEF3, ARGLU1, ARHGAP5, ARHGEF10L, ARID2, ARIH1, ARL6IP5, ARMC6, ARPP19, ARRDC3, ATF2, ATG2A, ATG2B, ATOSB, ATP11C, ATP1B1, ATP2A2, ATP2C1, ATP5PD,
ATP6V0D1, ATP8A1, ATR, ATRN, ATRX, ATXN1, ATXN7L3B, AUTS2, B3GAT1, BABAM2, BACH2, BAG4, BAZ1B, BCL2L2, BCL6, BCL9L, BEND3, BEX1, BIRC6, BLOC1S2, BMPR2, BNIP1, BRD3, BRIX1, BRSK1,
BTAF1, BTBD7, C18orf32, C3AR1, C5orf24, CACNA1C, CACTIN, CAMKK1, CAMSAP1, CAMSAP2, CAPRIN1, CARMIL1, CBX5, CCDC71, CD164, CD209, CD2AP, CD44, CD46, CDC42, CDCA4, CDK19, CDK5RAP1, CDK5RAP2, CDK6,
CDON, CELF2, CELF3, CEP290, CEP95, CFL2, CFLAR, CHD9, CHGA, CHST3, CHTF8, CKAP5, CLCN6, CLEC2D, CLSTN1, CNOT1, CNTFR, COL24A1, COL3A1, COL4A2, COL6A2, COPG2, CORO2B, COXFA4, CPA2,
CPD, CPEB2, CPEB4, CREB1, CREB3L2, CRYM, CSRNP3, CST3, CTDSP2, CTNNB1, CTNND2, CTSF, CTTNBP2, CYP2U1, CYRIA, DAG1, DBN1, DCAF6, DCP2, DCTPP1, DCX, DDB1, DDI2, DDX5, DDX6,
DENND1B, DERPC, DESI2, DHCR24, DHDDS, DHX15, DHX9, DIAPH1, DIP2B, DIXDC1, DMXL1, DNAAF9, DNAJA1, DNER, DOCK5, DPYD, DPYSL5, DRAXIN, DRC1, DTX3, DUOX2, DYNC1H1, DYNC1LI1, DYNLL2, E2F4,
EBF4, EEF1G, EFNB1, EFNB2, EGR1, EHMT2, EID1, EIF3D, EIF4A2, EIF4A3, EIF4H, EIF5A2, ELAVL3, ELMOD2, ELOVL5, EML1, ENC1, ENO1, ENSG00000198211, ENSG00000255330, ENSG00000255508, ENSG00000260342, ENSG00000264187, ENSG00000289694, EOGT,
EPB41, EPC1, EPG5, EPHA3, EPHA7, EPM2AIP1, EPS15, ERAP1, ERN1, ERO1B, ETV3, FAM168A, FAM168B, FAM171A1, FARP2, FARSB, FAT1, FAT3, FAT4, FBXO21, FBXO34, FBXW7, FEM1B, FHIP1A, FLRT2,
FLRT3, FMR1, FN1, FN3KRP, FRAS1, FRY, FRYL, FXYD6, G6PC2, GAB2, GAPDH, GAPVD1, GAS7, GATAD2B, GDI1, GGA2, GID8, GIGYF1, GLCE, GLO1, GLRX2, GNAI2, GNAS, GNB4, GNG3,
GOLGA6L4, GP2, GPATCH2L, GPC2, GPD2, GRB7, GRIA3, GRK2, GRM3, GSTP1, H1-4, H3-5, HAT1, HECA, HECTD1, HECTD4, HERC1, HES1, HGSNAT, HIPK1, HIPK3, HNRNPUL1, HOOK1, HP1BP3, HSPA14,
HSPB6, HTT, HYPK, IARS1, IBTK, ICMT, ID2, IGF1R, IGF2BP3, ILRUN, INSM1, IPO7, IRS2, ISY1-RAB43, ITM2B, ITM2C, JUN, KCNA1, KCNJ6, KCNK5, KCTD15, KCTD3, KDM3A, KIAA0232, KIAA0408,
KIAA1217, KIF1B, KIF21A, KIF21B, KIF5B, KITLG, KL, KLHL11, KMT2D, KPNA1, KPNB1, KRT18, LARP1, LAS1L, LIMCH1, LIPH, LLGL1, LOC128125822, LRIG1, LRP1, LRP10, LRP8, LRRC8B, LRRN1, LSM14B,
LTA4H, MACO1, MAGED2, MAGED4, MANEAL, MAP1A, MAP1B, MAP2, MAP2K6, MAPK11, MAPK8IP1, MAPKAPK5, MAPRE3, MARCHF7, MARCKS, MARCKSL1, MARK3, MATR3, MBD6, MBIP, MDN1, MED13, MED13L, MEF2A, MEF2C,
MEF2D, MEX3A, MFHAS1, MFSD6, MFSD8, MGAT4A, MLLT3, MMP16, MMP24, MPDZ, MPPED1, MRPL33, MRPL38, MRPL52, MSL1, MTCH1, MTF2, MTFR1, MTMR9, MTPN, MYCBP, MYCBP2, MYT1L, NAA35, NAPB,
NAV1, NBAS, NBEA, NCBP1, NCKIPSD, NCOA1, NCOA6, NCOR1, NEK4, NMT1, NNAT, NNT, NPR3, NPTN, NR5A2, NRXN1, NSD2, NSMAF, NSUN7, NUAK1, NUCB2, NUCKS1, NUDT21, NUP155, NUP214,
NXPE3, NYAP2, OAZ1, OGT, OLFM2, OPA1, OPCML, OSBPL10, PAFAH1B1, PARK7, PCDH11X, PCDH7, PCDH9, PCDHB14, PCGF3, PCGF5, PCIF1, PDHA1, PDS5B, PFN2, PHF19, PHF21A, PHLDB2, PHTF2, PI4KA,
PIGG, PIGQ, PIKFYVE, PIP4P1, PITPNA, PJA1, PLBD2, PLD3, PLD5, PLD6, PLEC, PLEKHA8, PLEKHH1, PLEKHM2, PLK2, PLOD2, PLPPR1, PLXNA1, PLXNA2, PMPCB, PNLIP, PNMA8A, POU2F1, PPM1E, PPM1L,
PPOX, PPP1R15B, PPP2R1A, PPP3CA, PPT2, PRDM8, PRKACB, PRKDC, PRPF38B, PRPF8, PRRC2B, PRRC2C, PSAP, PSD, PSKH1, PSMB8, PSMD1, PSMD11, PSMG2, PTAFR, PTP4A1, PTPN13, PTPN23, RAB3B, RAB43,
RAB5B, RAB7A, RAP1A, RASGRF1, RAVER2, RB1CC1, RBBP6, RBM14, RBM5, REC8, REEP3, RFFL, RGMB, RHOBTB3, RHOG, RHOT1, RLF, RLIM, RMDN1, RNF145, RNF24, RNGTT, ROBO2, RORB, RPA2,
RPL17-C18orf32, RPL27, RPL37A, RPN2, RPRD2, RPRM, RPS15A, RPS6, RPS6KA3, RPS6KC1, RRAGD, RTL5, RTL8C, RTN1, RUFY3, S100PBP, SASH1, SAT1, SBNO1, SCAF4, SCAI, SCG3, SCGN, SCRN1, SCUBE1,
SCYL2, SDCBP, SEC14L1, SEC24A, SEC24B, SEL1L, SELENOP, SEMA6C, SERF1B, SETBP1, SETD5, SETDB2, SF3A3, SH2B1, SH3BP5, SHANK1, SHPRH, SIN3A, SKI, SLAIN1, SLC16A9, SLC25A13, SLC2A13, SLC35F1, SLC4A7,
SLIT1, SLITRK5, SMAD2, SMG1, SMKR1, SMURF1, SNRNP40, SNU13, SNX25, SOCS3, SOCS6, SOX9, SP1, SPHKAP, SPIN1, SPTBN1, SPTBN4, SPTLC2, SRGAP1, SRRD, SRRM2, SRSF10, SSH1, SSR2, ST3GAL1,
STAT3, STAT6, STIM1, STK40, STMN2, SUPT5H, SUPT7L, SYNCRIP, SYNE1, SYNE2, SYNE4, SYT1, SYT4, TAF4, TANC2, TBCCD1, TENM3, TENT5C, TET3, TFCP2L1, THAP3, THBS1, THY1, TLE3, TM7SF3,
TMCO4, TMEM108, TMEM127, TMEM161B, TMEM179B, TMEM181, TMEM185A, TMEM245, TMEM259, TMEM63B, TMX2, TMX2-CTNND1, TNC, TNFRSF12A, TNKS, TNKS2, TNRC6B, TNS2, TOMM70, TOP2B, TPP2, TPPP3, TPT1, TRAK1, TRAPPC2B,
TRIM45, TRIM59-IFT80, TRRAP, TSG101, TSPYL4, TSPYL5, TTC28, TTC8, TXLNA, TXN2, UBE2G1, UBE2K, UBFD1, UBN2, UBXN1, UBXN4, UHRF2, UNC50, UQCRFS1, USP15, USP16, USP22, USP24, USP34, USP44,
UTRN, UVSSA, VAMP3, VAT1, VCAN, VCPIP1, VDAC2, VTI1B, VWF, WASHC2A, WASHC2C, WDR11, WDR45B, WIPF2, WNK1, WTAP, WWC1, YEATS2, YPEL2, YTHDF2, YWHAB, YWHAE, YWHAG, YWHAQ, ZBTB18,
ZBTB20, ZBTB34, ZC3H6, ZCCHC12, ZCCHC14, ZDHHC17, ZDHHC8, ZFX, ZFYVE26, ZKSCAN8, ZMPSTE24, ZMYM2, ZMYM4, ZNF322, ZNF383, ZNF445, ZNF449, ZNF462, ZNF496, ZNF532, ZNF608, ZNF609, ZNF644, ZNF655, ZYG11B

Targets supported by HITS-CLIP, PAR-CLIP (42):
- ACBD3 (acyl-CoA binding domain containing 3)
- AKAP13 (A-kinase anchoring protein 13)
- ARK2N (arkadia (RNF111) N-terminal like PKA signaling regulator 2N)
- ARL8A (ARF like GTPase 8A)
- ATAD2B (ATPase family AAA domain containing 2B)
- ATP1A1 (ATPase Na+/K+ transporting subunit alpha 1)
- AVL9 (AVL9 cell migration associated)
- BTBD9 (BTB domain containing 9)
- BTG2 (BTG anti-proliferation factor 2)
- CBX6 (chromobox 6)
- CELF1 (CUGBP Elav-like family member 1)
- DDX17 (DEAD-box helicase 17)
- DPP8 (dipeptidyl peptidase 8)
- FEM1C (fem-1 homolog C)
- FNDC3A (fibronectin type III domain containing 3A)
- FNDC3B (fibronectin type III domain containing 3B)
- FOXJ3 (forkhead box J3)
- HSPA4 (heat shock protein family A (Hsp70) member 4)
- HSPA8 (heat shock protein family A (Hsp70) member 8)
- HUWE1 (HECT, UBA and WWE domain containing E3 ubiquitin protein ligase 1)
- INSR (insulin receptor)
- INTS8 (integrator complex subunit 8)
- KLF7 (KLF transcription factor 7)
- LCOR (ligand dependent nuclear receptor corepressor)
- MAPK1 (mitogen-activated protein kinase 1)
- MARCHF9 (membrane associated ring-CH-type finger 9)
- MBNL1 (muscleblind like splicing regulator 1)
- MLLT1 (MLLT1 super elongation complex subunit)
- NUFIP2 (nuclear FMR1 interacting protein 2)
- PCBP1 (poly(rC) binding protein 1)
- PCNX4 (pecanex 4)
- PSMB3 (proteasome 20S subunit beta 3)
- PTBP3 (polypyrimidine tract binding protein 3)
- RELA (RELA proto-oncogene, NF-kB subunit)
- RHBDD1 (rhomboid domain containing 1)
- RIF1 (replication timing regulatory factor 1)
- SCD (stearoyl-CoA desaturase)
- SEMA4F (ssemaphorin 4F)
- SMARCA5 (SNF2 related chromatin remodeling ATPase 5)
- SMARCC1 (SWI/SNF related BAF chromatin remodeling complex subunit C1)
- TFRC (transferrin receptor)
- TP53INP1 (tumor protein p53 inducible nuclear protein 1)

Targets supported by PAR-CLIP (270):
ABRAXAS2, ACSL4, ADIPOR2, AFF4, AKAP11, ALG2, ANKS6, ANP32E, ANXA6, ARID1A, ARID5B, ARL1, ARL6IP6, ATG14, ATG4C, ATL2, B2M, BMF, BRWD3, CANX, CAPZA1, CBX4, CCDC117, CD274, CD37,
CD82, CDADC1, CDC42EP3, CDCA7, CDKN1A, CDS2, CHD2, CHD4, CHD8, CLTC, COPA, CPSF6, CR2, CREBL2, CREBRF, CTDNEP1, CTNNA1, CTTN, CUTC, CYTH1, DAD1, DCAF10, DCAF7, DCTN5, DCUN1D1,
DEGS1, DENND11, DENND6A, DGLUCY, DICER1, DLG4, DNM2, DNTTIP1, DOCK10, DOT1L, DTL, EAF1, ECT2, EHD1, EIF1, EMP3, EXOC3, FAM222B, FBXO28, FBXO3, FCF1, FGF11, FGR, G3BP2, GATAD1,
GFPT1, GOLGA1, GOSR2, GPATCH2, GSK3B, H2BC15, HAPSTR1, HERPUD1, HIPK2, HIVEP2, HLA-DPA1, HOMER1, HSPA9, HYAL2, HYCC2, ICOSLG, IER5, IFNGR2, IGF2R, IKZF3, IL2RB, IL6ST, ILK, ING3, INTS1,
INTS2, IPO5, IRF2, IRF4, ISOC1, JADE2, JMY, KANSL1, KAT7, KLF10, KLF13, KLHL28, KLHL36, LAPTM5, LMO4, LMTK2, LONRF1, LPGAT1, LRBA, M6PR, MACROH2A1, MAP4K1, MBNL2, MED17, MELTF,
METTL5, MKNK2, MOB3A, MRPL15, MYL6, MYO1C, MYO5A, NARF, NDE1, NDUFAB1, NF1, NFKB1, NFKBID, NIPBL, NOCT, NR3C1, NSD3, NTAQ1, NUMB, NUP133, OAS3, ORAI2, OSBP, OXR1, PCNA,
PCNX1, PDCD7, PDE4B, PELI1, PHETA2, PICALM, PIGB, PKN2, PLCL1, PLD1, PLRG1, PMF1, POLDIP3, POU2AF1, PPME1, PPP2CA, PPP3R1, PPTC7, PRC1, PREX1, PRKAB2, PTAR1, PTPN11, QPCTL, RAB2A,
RAB3GAP1, RAC1, RAF1, RC3H2, RDX, REL, RFC1, RFX5, RGS1, RICTOR, RMND5A, RORA, RPS28, RSBN1, SAR1B, SARM1, SBF2, SCARB1, SEC62, SFT2D2, SGPP1, SH3GL1, SIAH2, SIPA1L1, SLC16A3,
SLC25A17, SLC30A7, SLC50A1, SLC7A11, SMG5, SMUG1, SNX3, SNX4, SP100, SPATA13, SPOPL, SPPL2A, SPPL3, SPRING1, SREBF2, SRM, STRADA, STX12, SYPL1, TAB2, TAOK1, TAPBP, TET1, TET2, TGFBRAP1,
TGM2, TGOLN2, THAP12, TKFC, TMEM140, TMEM167A, TMEM250, TMEM33, TMEM35B, TMPRSS3, TNF, TNFAIP3, TRIM2, TSC22D1, TSC22D3, TSLIG3C, TSPAN31, TUBA4A, UBR4, UBXN2B, UBXN7, USP25, USP9X, WASF2, WDR26,
WDR47, WIZ, WWTR1, YY1, ZBED4, ZBTB43, ZBTB47, ZDBF2, ZFP36L2, ZMAT3, ZNF148, ZNF160, ZNF217, ZNF254, ZNF33A, ZNF410, ZNF460, ZNF687, ZNF714, ZPR1
